Organism: Homo sapiens
Source: miEAA, miRTarBase mature

microRNAs (1):
hsa-miR-124-3p

microRNA set: CPA6
